Organism: Homo sapiens
Source: Harmonizome dataset HMDB Metabolites of Enzymes
Set type: metabolite
Association: protein-metabolite associations by manual literature curation
Measurement: association by literature curation

Genes (34):
APOA1, APOA4, APOA5, APOB, APOC3, APOE, CD36, CEL, CES1, CETP, CPT1A, CPT1B, CPT2, DGAT1, DGAT2, LIPA, LIPC, LIPE, LIPF, LIPG, LPL, MGLL, MOGAT1, MOGAT2, MOGAT3,
MTTP, P4HB, PLB1, PNLIP, PNLIPRP1, PNLIPRP2, PNPLA3, PNPLA4, SLC27A1

Gene set: TG(14:0/18:0/18:4(6Z,9Z,12Z,15Z))
Link: http://www.hmdb.ca/metabolites/HMDB42175
